Organism: Homo sapiens
Source: Gene Ontology annotations
Aspect: biological process
Evidence codes: IDA direct assay; ISS sequence or structural similarity

Genes annotated directly (2):
- FFAR3 (free fatty acid receptor 3): involved in, ISS
- STC2 (stanniocalcin 2): involved in, IDA (has input progesterone; has input estradiol) PMID:9753616

Further genes annotated to more specific terms (18):
ADM, ARNT, BMP2, BMP5, BMP6, CLCN2, DAB2, DGKQ, DKK3, EGR1, H6PD, HIF1A, MC2R, NR5A2, POMC, POR, REST, WNT4

GO term: regulation of hormone biosynthetic process
Any process that modulates the frequency, rate or extent of the chemical reactions and pathways resulting in the formation of hormones.
Identifier: GO:0046885
Synonyms: regulation of hormone anabolism; regulation of hormone biosynthesis; regulation of hormone formation; regulation of hormone synthesis
Parent terms: is a regulation of biosynthetic process; is a regulation of hormone metabolic process
Regulates: regulates hormone biosynthetic process
Child terms with annotated genes: negative regulation of hormone biosynthetic process (5); positive regulation of hormone biosynthetic process (11); regulation of steroid hormone biosynthetic process (14); regulation of progesterone biosynthetic process (3)
